# metanephric nephron development

Organism: Mus musculus
Source: Gene Ontology annotations
Aspect: biological process
Evidence codes: IEP expression pattern; IMP mutant phenotype

The process whose specific outcome is the progression of a nephron in the metanephros over time, from its formation to the mature structure. A nephron is the functional unit of the kidney.

Genes annotated directly (4):
- Foxd1 (forkhead box D1): involved in, IMP PMID:15634693
- Tfap2a (transcription factor AP-2, alpha): involved in, IEP PMID:7555706
- Tfap2b (transcription factor AP-2 beta): involved in, IEP PMID:7555706
- Wnt4 (WNT family member 4): acts upstream of or within, IMP (results in development of metanephros) PMID:18346943

Further genes annotated to more specific terms (29):
- Gdnf (glial cell line derived neurotrophic factor)
- Nphs2 (nephrosis 2, podocin)
- Wt1 (WT1 transcription factor)
- Lgr4 (leucine-rich repeat-containing G protein-coupled receptor 4)
- Grem1 (gremlin 1, DAN family BMP antagonist)
- Sall1 (spalt like transcription factor 1)
- Pdgfra (platelet derived growth factor receptor, alpha polypeptide)
- Six2 (sine oculis-related homeobox 2)
- Pkd1 (polycystin 1, transient receptor potential channel interacting)
- Smo (smoothened, frizzled class receptor)
- Fmn1 (formin 1)
- Cd34 (CD34 antigen)
- Hes1 (hes family bHLH transcription factor 1)
- Kif26b (kinesin family member 26B)
- Tcf21 (transcription factor 21)
- Pkd2 (polycystin 2, transient receptor potential cation channel)
- Aqp1 (aquaporin 1)
- Irx1 (Iroquois homeobox 1)
- Lhx1 (LIM homeobox protein 1)
- Pax8 (paired box 8)
- Lamb2 (laminin, beta 2)
- Osr1 (odd-skipped related transcription factor 1)
- Sox9 (SRY (sex determining region Y)-box 9)
- Pax2 (paired box 2)
- Pdgfb (platelet derived growth factor subunit B)
- Irx2 (Iroquois homeobox 2)
- Pdgfrb (platelet derived growth factor receptor, beta polypeptide)
- Sox8 (SRY (sex determining region Y)-box 8)
- Hes5 (hes family bHLH transcription factor 5)

Identifier: GO:0072210
Parent terms: is a nephron development; part of metanephros development
Child terms with annotated genes: metanephric glomerulus development (11); proximal/distal pattern formation involved in metanephric nephron development (2); metanephric nephron morphogenesis (19)
